Organism: Homo sapiens
Source: Human Phenotype Ontology gene annotations

Genes with this phenotype in their diseases (2):
- PHKA1: Glycogen storage disease due to muscle phosphorylase kinase deficiency (ORPHA:715, frequent); glycogen storage disease IXd (OMIM:300559, 1/1)
- PHKG1: Glycogen storage disease due to muscle phosphorylase kinase deficiency (ORPHA:715, frequent)

Phenotype: Reduced muscle phosphorylase kinase activity
Activity of the enzyme muscle phosphorylase kinase (PhK) in muscle tissue below the lower limit of normal.
Identifier: HP:6000198
Parent terms: is a Abnormal enzyme activity in muscle tissue
